Organism: Homo sapiens
Source: Harmonizome dataset Pathway Commons Protein-Protein Interactions
Set type: interacting protein
Association: protein-protein associations from low-throughput or high-throughput protein-protein interaction data
Measurement: association by data aggregation

Genes (1):
LYN

Gene list: SCIMP
SLP adaptor and CSK interacting membrane protein. This gene encodes a transmembrane adaptor protein that is expressed in antigen-presenting cells and is localized in the immunologic synapse. The encoded protein is involved in major histocompatibility complex class II signal transduction and immune synapse formation. Alternatively spliced transcript variants have been found for this gene. [provided by RefSeq, Dec 2012] (NCBI Entrez Gene Database, 388325)
Link: http://www.ncbi.nlm.nih.gov/gene/388325
